GO term: lipid oxidation
Species: Macaca mulatta
Database: Gene Ontology annotations
Description: The removal of one or more electrons from a lipid, with or without the concomitant removal of a proton or protons, by reaction with an electron-accepting substance, by addition of oxygen or by removal of hydrogen.
Identifier: GO:0034440
Parent terms: is a lipid modification
Child terms with annotated genes: fatty acid oxidation (58); lipoprotein lipid oxidation (1)
Aspect: biological process
Evidence codes: IBA biological aspect of ancestor; IEA electronic annotation

Genes annotated directly (3):
- ALOXE3 (arachidonate lipoxygenase 3): involved in, IEA
- LOC713683 (polyunsaturated fatty acid (12S)/(13S)-lipoxygenase, epidermal-type-like): involved in, IEA
- PLA2G7 (phospholipase A2 group VII): involved in, IEA

Genes annotated directly: involved in, IBA; IEA (4):
ALOX12, ALOX12B, ALOX15, ALOX5

Further genes annotated to more specific terms (58):
A0A5F8A8V4, ABCD1, ABCD2, ABCD3, ABCD4, ACAA1, ACAA2, ACAD10, ACAD11, ACADM, ACADS, ACADVL, ACOX1, ACOX2, ACOX3, ADH4, ADH5, ADIPOQ, ADIPOR1, AUH, BDH2, C1QTNF9, CPT1A, CPT1B, CPT1C,
CPT2, CRAT, CROT, CYP4V2, DECR1, ECH1, ECHDC1, ECHDC2, ECHS1, ECI1, ECI2, EHHADH, ETFA, ETFB, ETFDH, F7CFF5, GCDH, HACL1, HADH, HADHA, HADHB, HAO1, HAO2, HNRNPL, HSD17B10,
HSD17B4, PEX2, PHYH, PPARD, SAMD1, SCP2, SLC25A17, SLC27A2
